# negative regulation of inflammatory response to wounding

Organism: Xenopus tropicalis
Source: Gene Ontology annotations
Aspect: biological process
Evidence codes: IEA electronic annotation

Any process that stops, prevents, or reduces the frequency, rate or extent of the inflammatory response to wounding.

Genes annotated directly (1):
- extl3 (exostosin like glycosyltransferase 3): acts upstream of or within, IEA

Identifier: GO:0106015
Parent terms: is a negative regulation of inflammatory response; is a regulation of inflammatory response to wounding; is a negative regulation of response to wounding
Regulates: negatively regulates inflammatory response to wounding
